Organism: Bos taurus
Source: Gene Ontology annotations
Aspect: biological process
Evidence codes: IEA electronic annotation

Genes annotated directly (2):
- ACTB (actin beta): involved in, IEA
- SNCA (synuclein alpha): involved in, IEA

GO term: regulation of norepinephrine uptake
Any process that modulates the frequency, rate or extent of the directed movement of the neurotransmitter norepinephrine into a cell.
Identifier: GO:0051621
Synonyms: regulation of levarterenol uptake; regulation of noradrenaline uptake; regulation of norepinephrine import
Parent terms: is a regulation of transport
Regulates: regulates norepinephrine uptake
Child terms with annotated genes: negative regulation of norepinephrine uptake (1)
